positive regulation of RNA biosynthetic process
Macaca mulatta, Gene Ontology annotations

Any process that activates or increases the frequency, rate or extent of RNA biosynthetic process.

Identifier: GO:1902680
Synonyms: positive regulation of RNA anabolism; positive regulation of RNA biosynthesis; positive regulation of RNA formation; positive regulation of RNA synthesis; up regulation of RNA anabolism; up regulation of RNA biosynthesis
Parent terms: is a positive regulation of macromolecule biosynthetic process; is a positive regulation of RNA metabolic process; is a regulation of RNA biosynthetic process
Regulates: positively regulates RNA biosynthetic process
Child terms with annotated genes: positive regulation of single stranded viral RNA replication via double stranded DNA intermediate (2); positive regulation of DNA-templated transcription (1229)
Aspect: biological process
Further genes annotated only to more specific terms: 1230
Evidence codes: IEA electronic annotation

Genes annotated directly (2):
- NMD3 (NMD3 ribosome export adaptor): involved in, IEA
- IL1B (interleukin 1 beta): involved in, IEA
